Organism: Mus musculus
Source: miEAA, GO Annotations mature

microRNAs (1):
mmu-miR-19b-3p

microRNA set: regulation of canonical Wnt signaling pathway involved in cardiac muscle cell fate commitment (GO:1901295)
